PD230138
Homo sapiens, Probes & Drugs

Targets (11):
- HPGD (15-hydroxyprostaglandin dehydrogenase): biochemical pActivity 4.75
- RORC (RAR related orphan receptor C): biochemical pActivity 5.0
- FFP: biochemical pActivity 4.7
- CYP1A2 (cytochrome P450 family 1 subfamily A member 2): biochemical pActivity 5.1
- ALDH1A1 (aldehyde dehydrogenase 1 family member A1): biochemical pActivity 7.15
- CYP2C19 (cytochrome P450 family 2 subfamily C member 19): biochemical pActivity 5.4
- CYP2D6 (cytochrome P450 family 2 subfamily D member 6 (gene/pseudogene)): biochemical pActivity 4.85
- CYP3A4 (cytochrome P450 family 3 subfamily A member 4): biochemical pActivity 4.8
- CYP2C9 (cytochrome P450 family 2 subfamily C member 9): biochemical pActivity 5.05
- MAPT (microtubule associated protein tau): biochemical pActivity 4.9
- FTL (ferritin light chain): biochemical pActivity 4.5
